Compound: PD230545
Species: Homo sapiens
Database: Probes & Drugs

Targets (8):
- MEN1 (menin 1): biochemical pActivity 4.97
- RAD51 (RAD51 recombinase): biochemical pActivity 5.8
- TGR: biochemical pActivity 5.0
- DNAB: biochemical pActivity 5.22
- KMT2A (lysine methyltransferase 2A): biochemical pActivity 4.97
- FFP: biochemical pActivity 4.35
- PSMD14 (proteasome 26S subunit, non-ATPase 14): biochemical pActivity 4.64
- F2 (coagulation factor II, thrombin): biochemical pActivity 4.41
